Transcription factor: Hes1 (hes family bHLH transcription factor 1)
Organism: Mus musculus
Source: TFLink, small- and large-scale evidence (part 1 of 2)

Targets (4530):
1600014C23Rik, 1810010H24Rik, 2010109A12Rik, 2310033P09Rik, 2310057M21Rik, 2410002F23Rik, 2700049A03Rik, 3110070M22Rik, 4930404H24Rik, 4930408O17Rik, 4930503L19Rik, 4930519P11Rik, 4930524J08Rik, 4933406P04Rik, 6430548M08Rik, 6820408C15Rik, 9130213A22Rik, 9430015G10Rik, 9830107B12Rik, A330017A19Rik, A530084C06Rik, A730061H03Rik, A730071L15Rik, A930002H24Rik, A930033H14Rik,
Aacs, Aagab, Aasdh, Aatf, Aatk, Abca17, Abca3, Abca5, Abcb10, Abcb4, Abcb6, Abcc1, Abcc4, Abcd3, Abce1, Abcf1, Abcg1, Abcg2, Abhd10, Abhd11, Abhd12, Abhd15, Abhd16a, Abhd17b, Abhd17c,
Abhd18, Abhd5, Abi2, Abitram, Abl1, Ablim2, Abr, Abraxas1, Abtb1, Acaca, Acad10, Acad12, Acad9, Acadl, Acads, Acap2, Acap3, Acbd3, Acer2, Ache, Acot11, Acot13, Acot4, Acot7, Acox1,
Acsl1, Acsl3, Acsl4, Acss1, Acss2, Actb, Actg1, Actn1, Actn4, Actr2, Actr3, Actr3b, Acvr1, Acvr1b, Acvr2a, Adam10, Adam15, Adam17, Adam22, Adam9, Adamts2, Adap1, Adar, Adarb1, Adat3,
Adck5, Adcy3, Adcy9, Add1, Add3, Adgra2, Adgra3, Adgre5, Adgrg6, Adgrl1, Adipor1, Adnp, Ado, Adora2b, Adpgk, Adprh, Adprs, Adrb2, Adrm1, Adss1, Adss2, Aebp2, Afdn, Aff1, Aff4,
Afg2a, Afg3l1, Afg3l2, Aftph, Agap1, Agap3, Agbl3, Agfg1, Agk, Agl, Ago1, Ago2, Ago3, Ago4, Agpat2, Agpat3, Agpat5, Agps, Agrn, Agtpbp1, Agtrap, Ahctf1, Ahcyl1, Ahcyl2, Ahdc1,
Ahi1, Ahnak, Ahrr, Aig1, Ak4, Ak6, Akain1, Akap1, Akap10, Akap11, Akap7, Akap9, Akip1, Akirin1, Akr7a5, Akt1, Akt3, Alad, Alas1, Alcam, Aldh3a2, Aldh7a1, Aldoa, Alg1, Alg11,
Alg5, Alkbh5, Aloxe3, Als2cl, Alyref, Amdhd1, Amdhd2, Amer2, Amfr, Amotl2, Amz1, Amz2, Anapc10, Anapc11, Anapc13, Anapc4, Anapc5, Angel1, Angel2, Ank, Ankib1, Ankle2, Ankmy2, Ankrd10, Ankrd12,
Ankrd13a, Ankrd13c, Ankrd17, Ankrd2, Ankrd24, Ankrd28, Ankrd37, Ankrd40, Ankrd44, Ankrd6, Ankrd60, Ankrd9, Anks1, Anks3, Ano4, Ano6, Ano7, Anp32a, Anp32b, Anp32e, Anpep, Antxr2, Anxa4, Anxa6, Ap1ar,
Ap1b1, Ap1g1, Ap1s2, Ap2a2, Ap2b1, Ap3b1, Ap5b1, Ap5m1, Apaf1, Apba1, Apbb3, Apc, Apex1, Aph1b, Apoo, App, Appl1, Aqp11, Arap1, Arap2, Arc, Arf1, Arf3, Arf4, Arf6,
Arfgap2, Arfgef1, Arfgef2, Arfgef3, Arglu1, Arhgap10, Arhgap20, Arhgap21, Arhgap22, Arhgap26, Arhgap28, Arhgap29, Arhgap30, Arhgap31, Arhgap33, Arhgap35, Arhgap39, Arhgdia, Arhgdig, Arhgef11, Arhgef12, Arhgef2, Arhgef28, Arhgef37, Arhgef7,
Arid1a, Arid1b, Arid2, Arid4a, Arih1, Ark2c, Arl2bp, Arl3, Arl4a, Arl4c, Arl5a, Arl5b, Arl6, Arl6ip6, Arl8a, Arl8b, Armc2, Armc6, Armc8, Arpc2, Arpc5, Arpp19, Arrb1, Arrb2, Arrdc3,
Arsb, Asap1, Asap2, Asb7, Ascc3, Ascl1, Ascl4, Ash1l, Asl, Asns, Asnsd1, Asph, Aspscr1, Aste1, Asxl2, Atad3a, Atf1, Atf3, Atf7, Atf7ip, Atg10, Atg12, Atg16l1, Atg16l2, Atg2b,
Atg3, Atg4b, Atg4c, Atg5, Atg9b, Atic, Atl1, Atl2, Atl3, Atm, Atn1, Atosa, Atp10d, Atp11a, Atp11c, Atp13a3, Atp1a1, Atp1b1, Atp1b3, Atp23, Atp2a2, Atp2b1, Atp2c1, Atp5f1d, Atp5mk,
Atp6v0d1, Atp6v1a, Atp6v1c1, Atp6v1g2, Atp6v1h, Atp7b, Atpaf2, Atpsckmt, Atraid, Atrn, Atrx, Atxn1, Atxn2, Atxn2l, Atxn7, Atxn7l1, Atxn7l2, Atxn7l3, Auh, Auts2, Aven, Avl9, Avpi1, AW554918, AY074887,
Azin1, Azin2, B3galnt1, B3galnt2, B3gnt7, B4galt4, B4galt5, Babam2, Bacc1, Bach1, Bach2, Bag1, Bag4, Bag5, Bahcc1, Baiap2, Bambi, Banf1, Bap1, Batf3, Bax, Baz1a, Baz2b, Bbc3, Bbip1,
Bbof1, Bbs5, Bbx, BC049762, BC051142, Bcan, Bcap29, Bcar3, Bcas2, Bckdha, Bcl2, Bcl2l11, Bcl3, Bcl7a, Bcl7b, Bcl7c, Bcl9, Bcl9l, Bclaf1, Bcor, Bcorl1, Bcr, Bend3, Bend4, Bend6,
Bend7, Bhlhe40, Bhlhe41, Bicd1, Bicd2, Bicdl1, Bin1, Birc2, Birc3, Birc5, Birc6, Blcap, Blm, Bloc1s3, Bltp1, Bltp3a, Bmf, Bmi1, Bmp2, Bmp2k, Bmpr1a, Bmpr2, Bnc2, Bnip3, Bod1l,
Bola1, Boll, Bop1, Bora, Borcs5, Braf, Brap, Brd1, Brd10, Brd2, Brd3, Brd4, Brd7, Brd9, Brpf3, Brwd1, Bsg, Bsn, Btaf1, Btbd1, Btbd19, Btbd3, Btbd7, Btbd9, Btg1,
Btg3, C1d, C1qbp, C1ql1, C2, C2cd2, C2cd5, Ca2, Ca7, Cab39l, Cacfd1, Cacna1a, Cacna1d, Cacna2d1, Cacnb1, Cacnb2, Cacybp, Cad, Cadm1, Cadps2, Calm1, Calm2, Calm3, Calr3, Camk1d,
Camk2b, Camk2d, Camk2n2, Camkk2, Camsap1, Camsap2, Camta1, Camta2, Cand1, Cant1, Canx, Capn15, Capn2, Caprin1, Capza2, Card19, Carinh, Carm1, Carmil1, Carmil3, Carnmt1, Casd1, Cask, Caskin1, Casp3,
Casp7, Casp9, Cast, Casz1, Catsper2, Cav2, Cbarp, Cbfa2t2, Cbfa2t3, Cbfb, Cbl, Cbln1, Cbln3, Cbs, Cbx4, Cbx6, Cbx7, Cc2d1b, Ccar1, Ccdc107, Ccdc112, Ccdc116, Ccdc122, Ccdc134, Ccdc146,
Ccdc148, Ccdc171, Ccdc3, Ccdc38, Ccdc50, Ccdc6, Ccdc74a, Ccdc85b, Ccdc88a, Ccdc88c, Ccdc9, Ccdc92, Ccm2, Ccn1, Ccna2, Ccnb1, Ccnd1, Ccnd3, Ccne1, Ccne2, Ccnf, Ccnh, Ccnk, Ccnl1, Ccno,
Ccnt2, Ccny, Ccnyl1, Ccpg1, Ccser1, Ccser2, Cct4, Cct5, Cct7, Cd164, Cd24a, Cd276, Cd2ap, Cd300a, Cd320, Cd47, Cd63, Cd83, Cdan1, Cdc14a, Cdc14b, Cdc20b, Cdc25a, Cdc34, Cdc40,
Cdc42, Cdc42bpa, Cdc42bpb, Cdc42ep3, Cdc42ep4, Cdc42se1, Cdc50a, Cdc7, Cdc73, Cdca2, Cdca7, Cdca7l, Cdk13, Cdk14, Cdk16, Cdk18, Cdk2ap1, Cdk2ap2, Cdk5r1, Cdk5rap2, Cdk6, Cdk8, Cdk9, Cdkl3, Cdkn1b,
Cdkn1c, Cdkn2a, Cdkn2aip, Cdkn2b, Cdon, Cdr2, Cds1, Cdt1, Cdv3, Cdyl, Cdyl2, Cebpa, Cebpb, Cebpd, Cebpg, Cebpzos, Cecr2, Cemip2, Cenpb, Cenpp, Cenpv, Cep131, Cep152, Cep250, Cep295,
Cep57l1, Cep63, Cep76, Cep78, Cep83, Cep85, Cep95, Cers2, Cers5, Cers6, Cetn3, Cfap126, Cfap184, Cfap210, Cfap97, Cfh, Cfl2, Cgas, Cggbp1, Cgref1, Chadl, Champ1, Chchd1, Chchd4, Chchd5,
Chd1, Chd1l, Chd2, Chd6, Chd7, Chd8, Chdh, Chek2, Chic2, Chka, Chmp2b, Chmp5, Chmp6, Chn2, Chpf, Chrdl2, Chrm3, Chst10, Chst11, Chst15, Chst8, Chsy1, Chsy3, Chtf8, Chtop,
Ciapin1, Ciart, Cib1, Cibar1, Cic, Cidea, Cilk1, Cilp2, Cipc, Cirbp, Cisd1, Cisd2, Cisd3, Cited1, Ckap2, Ckap4, Cks2, Clba1, Clca3a2, Clcn2, Clcn3, Clcn5, Clcn6, Cldn12, Clec2l,
Clic4, Clint1, Clip1, Clk3, Clk4, Cln5, Cln6, Clns1a, Clock, Clp1, Clptm1l, Clstn2, Cltb, Cltc, Cluh, Cmc1, Cmip, Cmpk1, Cmtm6, Cmtm7, Cmtr1, Cnbd2, Cnih3, Cnnm1, Cnnm2,
Cnnm3, Cnnm4, Cnot11, Cnot2, Cnot6l, Cnot7, Cnot8, Cnp, Cnppd1, Cnpy3, Cnr1, Cnst, Cntln, Cntrl, Coa5, Coa8, Cobll1, Cog7, Commd10, Commd3, Commd7, Comt, Coprs, Cops7a, Coq10b,
Coq2, Coq8a, Coq9, Corin, Coro1a, Coro2a, Coro6, Cotl1, Cox15, Cox16, Cox18, Cox20, Cox4i1, Cox5a, Cox7c, Coxfa4, Coxfa4l3, Cpe, Cpeb2, Cpeb3, Cped1, Cpm, Cpne2, Cpne5, Cpsf6,
Cpt1a, Cpt2, Cptp, Cracd, Cracdl, Cramp1, Crat, Crcp, Creb1, Crebl2, Crebzf, Creg1, Creld1, Crem, Crim1, Crk, Crkl, Crlf3, Crls1, Crocc, Crtc1, Crtc2, Crtc3, Cry1, Cry2,
Cryzl1, Csde1, Cse1l, Csgalnact2, Csk, Csnk1e, Csnk1g3, Cspg5, Cspp1, Csrnp2, Csrp1, Csrp2, Cstf2, Ctbp1, Ctbp2, Ctcf, Ctdnep1, Ctdp1, Ctdsp1, Ctdspl, Ctdspl2, Ctnna1, Ctnnb1, Ctnnbip1, Ctps1,
Ctsb, Cttnbp2nl, Cuedc1, Cul1, Cul4a, Cul5, Cul9, Cuta, Cutc, Cux1, Cux2, Cwc22, Cxcl2, Cxxc5, Cyb561, Cyb5r1, Cycs, Cyp1b1, Cyp20a1, Cyp26a1, Cyp51, Cyren, Cyria, Cyrib, Cysrt1,
Cystm1, Cyth1, Czib, D16Ertd472e, D3Ertd751e, D5Ertd579e, D630045J12Rik, D930020B18Rik, D930048N14Rik, Dab2, Dab2ip, Dact1, Dag1, Dagla, Daglb, Dap, Dap3, Dapk1, Dapk2, Dazap1, Dazap2, Dbf4, Dbndd2, Dbp, Dcaf11,
Dcaf13, Dcaf4, Dcaf5, Dcaf6, Dcakd, Dchs1, Dck, Dclk2, Dclre1a, Dctd, Dctn4, Dcun1d1, Ddhd1, Ddhd2, Ddi2, Ddit3, Ddit4, Ddr1, Ddrgk1, Ddx10, Ddx20, Ddx25, Ddx31, Ddx39b, Ddx50,
Ddx55, Ddx6, Def6, Degs1, Dek, Dennd1a, Dennd1b, Dennd4b, Dennd4c, Dennd5a, Dennd6a, Dennd6b, Denr, Derl1, Derpc, Desi1, Dexi, Dgat1, Dgat2, Dgcr2, Dgcr8, Dgka, Dgke, Dgkg, Dgkz,
Dguok, Dhcr24, Dhdh, Dhodh, Dhrs1, Dhrs11, Dhrs13, Dhrs3, Dhrs7, Dhx29, Dhx30, Dhx33, Dhx34, Dhx37, Diablo, Diaph1, Dimt1, Dip2a, Dip2c, Dipk1a, Dipk1b, Dipk2a, Diras2, Dis3l, Dis3l2,
Disc1, Disp3, Dixdc1, Dlat, Dlg1, Dlgap2, Dlgap4, Dlk1, Dll1, Dll3, Dlx1, Dlx4, Dmac2l, Dmtf1, Dmwd, Dmxl1, Dmxl2, Dna2, Dnaaf1, Dnaja1, Dnaja2, Dnajb14, Dnajb2, Dnajb4, Dnajb6,
Dnajb9, Dnajc1, Dnajc10, Dnajc13, Dnajc2, Dnajc21, Dnajc27, Dnajc3, Dnajc4, Dnajc5, Dnmt3a, Dnmt3b, Dnttip1, Doc2a, Doc2b, Dock1, Dock10, Dock11, Dock3, Dock4, Dock5, Dock7, Dock8, Dock9, Dolk,
Donson, Dop1a, Dot1l, Dpf1, Dph5, Dpm1, Dpp9, Dpy19l1, Dpy30, Dpysl2, Dpysl5, Dr1, Dram1, Drc3, Drd1, Drg1, Drgx, Drosha, Dscam, Dsel, Dsn1, Dst, Dtd2, Dtnb, Dtwd1,
Dtwd2, Dus3l, Dusp1, Dusp10, Dusp11, Dusp14, Dusp16, Dusp2, Dusp22, Dusp3, Dusp5, Dusp7, Dusp8, Dut, Dux, Dvl1, Dvl2, Dvl3, Dync1li1, Dynll1, Dynll2, Dyrk1a, Dyrk2, Dyrk3, E030030I06Rik,
E130114P18Rik, E2f1, E2f3, E2f7, Ears2, Ebag9, Ebf3, Ebpl, Ece1, Echdc1, Eci1, Ecpas, Edaradd, Edem1, Edem3, Edf1, Eed, Eef1a1, Eef1d, Eef2k, Eef2kmt, Eeig1, Eeig2, Eepd1, Efcab14,
Efcab9, Efcc1, Efemp2, Efna3, Efna5, Efnb2, Efr3a, Egln1, Egln2, Egr1, Egr2, Egr4, Ehd1, Ehd4, Ehmt2, Ei24, Eid1, Eid2, Eif1ad, Eif1ax, Eif1b, Eif2a, Eif2b3, Eif2b4, Eif3j1,
Eif4a1, Eif4b, Eif4e2, Eif4ebp1, Eif4enif1, Eif4g1, Eif4g2, Eif4h, Eif5, Elac1, Elapor2, Elf1, Elf2, Elf4, Elfn2, Elk3, Elk4, Ell, Elmo1, Elmod2, Elobl, Elovl1, Elovl5, Elovl7, Elp1,
Elp2, Elp5, Emc8, Eme2, Emilin2, Eml1, Eml4, Enah, Enc1, Eno1, Enoph1, Enpp1, Enpp4, Entpd5, Entpd6, Ep300, Ep400, Epb41, Epb41l1, Epb41l2, Epc1, Epc2, Epha5, Epha8, Ephb6,
Ephx4, Epm2a, Epm2aip1, Epn2, Epo, Epop, Eprs1, Eps15, Eps8, Erap1, Erbin, Erc1, Ercc4, Ercc6, Ercc6l2, Erfe, Erg28, Ergic1, Eri3, Erich1, Erlin1, Ermp1, Ero1a, Ero1b, Erp29,
Errfi1, Esco1, Espn, Esrp2, Esrra, Etnk1, Ets1, Ets2, Etv3, Etv4, Etv6, Evi5, Ewsr1, Exoc5, Exoc6, Exoc8, Exosc3, Exosc5, Exosc7, Exosc8, Ext1, Ext2, Extl3, Eya1, Ezh1,
Ezh2, Ezr, F2r, Fa2h, Faah, Faap100, Fabp5, Fads1, Faf1, Fahd1, Faim, Fam107b, Fam117b, Fam120a, Fam120c, Fam124a, Fam131a, Fam13b, Fam162a, Fam168b, Fam171a1, Fam171b, Fam174a, Fam193a, Fam20c,
Fam216a, Fam217b, Fam222a, Fam227b, Fam234b, Fam241a, Fam3c, Fam43a, Fam50a, Fam53a, Fam53b, Fam78a, Fam78b, Fam89a, Fam90a1b, Fam91a1, Fam98a, Fam98c, Fance, Fancf, Far1, Farp1, Farp2, Fars2, Farsb,
Fasn, Fastkd1, Fastkd3, Fbl, Fbrsl1, Fbxl14, Fbxl17, Fbxl20, Fbxl3, Fbxl5, Fbxl6, Fbxo10, Fbxo11, Fbxo21, Fbxo30, Fbxo31, Fbxo33, Fbxo34, Fbxo42, Fbxo45, Fbxo6, Fbxo7, Fbxo9, Fcgr3, Fcho1,
Fcho2, Fchsd2, Fdx1, Fdxr, Fech, Fem1b, Fgf13, Fgf18, Fgf9, Fgfr1, Fgfr1op2, Fgfr3, Fgfrl1, Fhad1, Fhip1b, Fhip2a, Fhl4, Fhod3, Ficd, Filip1l, Fiz1, Fkbp1a, Fkbp3, Fkbp4, Fkbp5,
Fkbp9, Flcn, Flii, Flna, Flrt2, Flt3, Flvcr1, Fmnl1, Fmnl2, Fmnl3, Fmr1, Fnbp1l, Fnbp4, Fndc3a, Fndc3b, Fnip1, Fnip2, Focad, Fosl2, Foxc1, Foxd2, Foxf1, Foxj2, Foxj3, Foxk1,
Foxk2, Foxn2, Foxn3, Foxo3, Foxo6, Foxp1, Foxp4, Foxred2, Fpgs, Fra10ac1, Frg2f1, Frmd4a, Frmd4b, Frmd6, Fry, Fscn1, Fsd1l, Fst, Fth1, Fubp1, Furin, Fus, Fut4, Fut8, Fxr1,
Fxr2, Fxyd5, Fyn, Fyttd1, Fzd3, Fzd4, Fzd5, Fzd7, Fzd9, Fzr1, G2e3, G3bp1, G3bp2, Gab2, Gabbr2, Gabpb1, Gadd45b, Gadd45g, Gak, Galk1, Galns, Galnt1, Galnt10, Galnt11, Galnt2,
Galnt6, Galnt9, Gan, Gapvd1, Gar1, Gars1, Gas2, Gas7, Gata2, Gatad2a, Gatad2b, Gatm, Gbe1, Gbx1, Gbx2, Gchfr, Gclc, Gclm, Gda, Gde1, Gdf7, Gdf9, Gdpgp1, Gen1, Get1,
Get4, Gfer, Gfod1, Gfpt1, Gfra4, Gga3, Ggh, Ggnbp1, Ggnbp2, Ggt7, Ggta1, Gin1, Gins1, Git1, Git2, Gk5, Glb1, Glcci1, Glce, Glis1, Glis2, Glis3, Glrx2, Glrx3, Glrx5,
Gls, Gls2, Gltp, Glud1, Glul, Glyr1, Gm10190, Gm10300, Gm10549, Gm10643, Gm10699, Gm10715, Gm10717, Gm10718, Gm10719, Gm10720, Gm10722, Gm10840, Gm10941, Gm11168, Gm13889, Gm20422, Gm20431, Gm20479, Gm20503,
Gm20518, Gm20695, Gm21738, Gm21974, Gm21985, Gm21992, Gm27029, Gm28043, Gm28047, Gm28539, Gm28778, Gm29394, Gm29427, Gm3625, Gm37988, Gm42878, Gm43552, Gm527, Gm5464, Gm5468, Gm5475, Gm5617, Gm6658, Gm7008, Gm9776,
Gm9903, Gm9949, Gm9955, Gm9958, Gmcl1, Gmds, Gmeb2, Gmfb, Gmpr, Gna11, Gna12, Gnai2, Gnaq, Gnas, Gnaz, Gnb1, Gnb1l, Gnb2, Gnb4, Gne, Gng10, Gng12, Gng4, Gng5, Gnl1,
Gnl2, Gnl3, Gnpat, Gnpda1, Gnpnat1, Gnptab, Gns, Golga1, Golga4, Golga5, Gopc, Gorasp2, Gosr2, Gpaa1, Gpam, Gpat3, Gpat4, Gpatch2l, Gpatch8, Gpbp1, Gpbp1l1, Gpc1, Gpd2, Gphn, Gpi1,
Gpn3, Gpr137b, Gpr146, Gpr160, Gpr176, Gpr180, Gpr27, Gprasp3, Gprc5c, Gprin1, Gps1, Gpsm1, Gpsm2, Gpt2, Gpx4, Gramd1a, Gramd1b, Grb10, Grhl1, Grin1, Grk2, Grk5, Grn, Grsf1, Gsdme,
Gse1, Gsk3b, Gskip, Gsn, Gspt1, Gstp1, Gtf2a1, Gtf2b, Gtf2e2, Gtf2f2, Gtf2h5, Gtf2i, Gtf2ird2, Gtf3a, Gtf3c4, Gtpbp2, Gtpbp6, Guf1, Guk1, Gxylt1, H13, H1f2, H1f4, H2ac11, H2ac13,
H2ac15, H2ac18, H2ac22, H2ac23, H2ac25, H2ac4, H2ac6, H2ac7, H2ac8, H2aj, H2az1, H2bc21, H2bc3, H2bc4, H2bc7, H3-3a, H3c1, H3c2, H4c1, H6pd, Hacd1, Hacd2, Hacd3, Hace1, Hagh,
Hapln4, Haus2, Haus8, Hbegf, Hbp1, Hbs1l, Hccs, Hcfc1r1, Hcfc2, Hcn1, Hcn3, Hcn4, Hdac4, Hdac5, Hdac7, Hdgf, Hdgfl3, Hdlbp, Heatr5a, Heca, Hectd1, Hectd2, Hectd3, Hecw2, Heg1,
Helz, Hemk2, Herc2, Herc3, Herc6, Herpud1, Herpud2, Hes1, Hexb, Hey2, Hgsnat, Hic1, Hic2, Hif1a, Hilpda, Hint1, Hipk1, Hipk2, Hipk3, Hira, Hist1h2ap, Hivep1, Hivep2, Hivep3, Hjurp,
Hk1, Hk2, Hlcs, Hlx, Hmces, Hmg20a, Hmg20b, Hmga1, Hmga2, Hmgb1, Hmgb3, Hmgcr, Hmgn1, Hmgn2, Hmmr, Hmox1, Hmox2, Hnrnpa0, Hnrnpa2b1, Hnrnpa3, Hnrnpd, Hnrnpdl, Hnrnpf, Hnrnph3, Hnrnpk,
Hnrnpl, Hnrnpll, Hnrnpr, Hnrnpu, Homer1, Homer3, Hook1, Hopx, Hoxa10, Hp1bp3, Hpcal1, Hpgds, Hprt1, Hps1, Hps3, Hps4, Hps6, Hras, Hrh1, Hrh3, Hs2st1, Hs6st1, Hscb, Hsd17b4, Hsd17b8,
Hsdl1, Hsf1, Hsf4, Hsp90aa1, Hsp90ab1, Hsp90b1, Hspa2, Hspa4, Hspa4l, Hspa9, Hspbap1, Hspd1, Hspe1, Htr1a, Htr7, Hycc1, Hyi, Hyls1, Hyou1, Iah1, Iba57, Ice1, Icmt, Id2, Id3,
Idh1, Idh2, Idh3a, Idua, Ifitm10, Ifnar1, Ifnar2, Ifngr1, Ifngr2, Ifrd1, Ifrd2, Ift140, Ift46, Ift88, Igf1r, Igf2, Igf2bp2, Igf2r, Igfbp4, Igsf11, Igsf3, Igsf9, Ikbip, Ikbkb, Ikzf2,
Ikzf3, Il10rb, Il12rb2, Il13ra1, Il17d, Il17rb, Il1rap, Il21r, Il3ra, Il4ra, Il6ra, Il6st, Ildr2, Ilf3, Ilk, Immp2l, Immt, Imp4, Impa2, Impdh1, Inca1, Inf2, Ing2, Ing5, Inhca,
Inip, Inka1, Ino80c, Ino80d, Inpp1, Inpp4b, Inppl1, Insig1, Insig2, Ints11, Ints3, Ints6, Ipmk, Ipo5, Ipo9, Ipp, Iqcc, Iqce, Iqch, Iqgap2, Iqsec1, Irak1, Irak1bp1, Irak2, Irak3,
Irf1, Irf2, Irf2bp2, Irf2bpl, Irf5, Irf8, Irs1, Irs2, Isca1, Ism2, Isoc1, Itga4, Itga6, Itgb1, Itgb3, Itgb3bp, Itm2b, Itpk1, Itpr2, Itpr3, Itprid2, Itpripl2, Itsn1, Itsn2, Ivns1abp,
Izumo4, Jade1, Jade2, Jade3, Jag1, Jak2, Jak3, Jakmip1, Jarid2, Jcad, Jdp2, Jmjd1c, Jmjd4, Jmjd6, Josd1, Jph1, Jpt1, Jpt2, Jun, Junb, Kank2, Kank4, Kansl1, Kansl1l, Kansl3,
Kat2b, Kat6a, Kat6b, Katna1, Kbtbd2, Kbtbd3, Kbtbd7, Kbtbd8, Kcmf1, Kcna3, Kcnab2, Kcnb1, Kcnc1, Kcnd3, Kcng3, Kcnh1, Kcnh4, Kcnk6, Kcnn4, Kcnq3, Kcnq4, Kcnq5, Kctd12, Kctd13, Kctd20,
Kctd3, Kctd6, Kctd7, Kctd9, Kdelr2, Kdelr3, Kdm1a, Kdm2b, Kdm3a, Kdm4b, Kdm4c, Kdm7a, Kdsr, Keap1, Khdc4, Khdrbs1, Khnyn, Kiaa0100, Kif13a, Kif17, Kif1b, Kif1c, Kif21b, Kif23, Kif26b,
Kif2a, Kif5b, Kifc3, Klc1, Klf10, Klf11, Klf13, Klf15, Klf16, Klf2, Klf3, Klf4, Klf5, Klf7, Klf9, Klhdc1, Klhdc10, Klhdc2, Klhdc8a, Klhl10, Klhl15, Klhl17, Klhl2, Klhl22, Klhl35,
Klhl42, Klhl7, Klhl8, Kmt2b, Kmt2d, Kmt5a, Kmt5b, Knop1, Kpna1, Kpna3, Kpna4, Kpna6, Kpnb1, Kras, Krcc1, Kremen1, Kri1, Krit1, Ksr2, Ktn1, L2hgdh, L3mbtl3, Lacc1, Lactb, Lactb2,
Lama2, Lama3, Lamp1, Lamtor5, Lancl1, Lap3, Large1, Larp1, Larp1b, Larp4b, Las1l, Lasp1, Lats2, Lbr, Lbx1, Lcmt2, Lcor, Lcorl, Ldb1, Ldha, Ldlr, Ldlrad3, Ldlrad4, Ldlrap1, Lef1,
Lemd1, Lemd2, Lemd3, Leng8, Letmd1, Lfng, Lgi3, Lhfpl2, Lhx1, Lhx2, Lif, Lifr, Lig3, Lima1, Limd1, Limd2, Lins1, Lipt2, Litaf, Llgl1, Lmbr1, Lmf1, Lmln, Lmna, Lmnb1,
Lmnb2, Lmo2, Lmo4, Lnpk, Lonp2, Lonrf2, Lonrf3, Loxl4, Lpar1, Lpar3, Lpar5, Lpcat3, Lpcat4, Lpgat1, Lpin2, Lpp, Lrba, Lrch1, Lrch3, Lrfn1, Lrif1, Lrig1, Lrig2, Lrig3, Lrmda,
Lrp1, Lrp11, Lrp12, Lrp3, Lrp5, Lrp6, Lrp8, Lrrc1, Lrrc20, Lrrc56, Lrrc57, Lrrc58, Lrrc73, Lrrc75a, Lrrc8a, Lrrc8b, Lrrc8c, Lrrc8d, Lrrfip1, Lrrfip2, Lrrk1, Lrrk2, Lsm1, Lsm11, Lsm14b,
Lsm2, Lsm3, Lss, Ltbr, Luzp1, Lxn, Lyar, Lyn, Lypd6, Lypla1, Lyrm4, Lyrm9, Lyset, Lysmd2, Lysmd3, Lyst, Lyzl4, Lzts2, Macf1, Macir, Maco1, Macrod1, Macrod2, Macroh2a1, Madd,
Maea, Maf, Maff, Mafg, Mafk, Mageh1, Magi1, Magi3, Malt1, Maml3, Mamld1, Man1a, Man1a2, Man1c1, Man2a1, Man2b2, Maneal, Manf, Map1lc3a, Map1lc3b, Map2, Map2k1, Map2k3, Map2k4, Map2k7,
Map3k1, Map3k2, Map3k20, Map3k4, Map3k5, Map3k7, Map3k8, Map3k9, Map4, Map4k2, Map4k3, Map4k4, Map4k5, Map6, Map7d1, Mapda, Mapk1, Mapk14, Mapk1ip1, Mapk6, Mapk7, Mapk8, Mapk9, Mapkapk2, Mapkapk3,
Mapkapk5, Mapre1, Mapre2, Mapt, Marchf5, Marchf6, Marchf7, Marchf8, Marcksl1, Mark2, Mast1, Mast2, Mat2a, Matcap1, Matk, Matr3, Max, Mbd2, Mblac2, Mbnl1, Mbnl3, Mbtd1, Mbtps1, Mcfd2, Mcl1,
Mcm6, Mcm8, Mcoln1, Mcoln2, Mcph1, Mctp1, Mcub, Mcur1, Mdfic, Mdm2, Me2, Meaf6, Mecp2, Med11, Med12l, Med13l, Med17, Med18, Med22, Med26, Med30, Med4, Med7, Med8, Mef2a,
Mef2c, Mef2d, Meiob, Meiosin, Memo1, Mepce, Mertk, Mesd, Met, Metap1, Metap1d, Metrnl, Mettl1, Mettl13, Mettl2, Mettl23, Mettl25b, Mettl6, Mex3b, Mex3c, Mex3d, Mfap3, Mfge8, Mfhas1, Mfn1,
Mfsd11, Mfsd12, Mfsd6, Mfsd8, Mga, Mgat1, Mgat3, Mgat4b, Mgme1, Mia2, Mib1, Micall1, Micu2, Mid1, Mid1ip1, Mideas, Midn, Mief1, Mier1, Mier2, Mier3, Mims1, Mindy1, Mindy2, Mindy3,
Mink1, Mipol1, Mis18a, Misp3, Mix23, Mki67, Mkln1, Mknk2, Mkrn1, Mlf1, Mlf2, Mlh1, Mllt1, Mllt10, Mllt11, Mllt3, Mllt6, Mlxip, Mlycd, Mmaa, Mmadhc, Mmd, Mmgt2, Mms19, Mms22l
